intermediate stratum of ZIC
Mus musculus (genes given as human orthologs), Harmonizome dataset Allen Brain Atlas Adult Mouse Brain Tissue Gene Expression Profiles

Set type: tissue
Association: gene-tissue associations by differential expression of gene across tissues
Measurement: gene expression by in situ hybridization

High expression (58):
- TIPRL (TOR signaling pathway regulator)
- KRT31 (keratin 31)
- PCDHB3 (protocadherin beta 3)
- IQCK (IQ motif containing K)
- FRMPD2 (FERM and PDZ domain containing 2)
- RABGAP1L (RAB GTPase activating protein 1 like)
- HSF5 (heat shock transcription factor 5)
- FPR2 (formyl peptide receptor 2)
- EHF (ETS homologous factor)
- JAG1 (jagged canonical Notch ligand 1)
- LRRC72 (leucine rich repeat containing 72)
- WDR38 (WD repeat domain 38)
- C6orf15 (chromosome 6 open reading frame 15)
- HCRT (hypocretin neuropeptide precursor)
- SLC8B1 (solute carrier family 8 member B1)
- OR7A17 (olfactory receptor family 7 subfamily A member 17)
- GJB3 (gap junction protein beta 3)
- MYNN (myoneurin)
- VSIG8 (V-set and immunoglobulin domain containing 8)
- CTRC (chymotrypsin C)
- C1orf56 (chromosome 1 open reading frame 56)
- NOX4 (NADPH oxidase 4)
- TERB1 (telomere repeat binding bouquet formation protein 1)
- LY96 (lymphocyte antigen 96)
- PITX2 (paired like homeodomain 2)
- PLA2R1 (phospholipase A2 receptor 1)
- SYCP1 (synaptonemal complex protein 1)
- RGR (retinal G protein coupled receptor)
- NUP155 (nucleoporin 155)
- PMCH (pro-melanin concentrating hormone)
- KRT16 (keratin 16)
- CCDC78 (coiled-coil domain containing 78)
- SPAG16 (sperm associated antigen 16)
- DSG4 (desmoglein 4)
- BACH2 (BACH transcriptional regulator 2)
- RASL12 (RAS like family 12)
- DYTN (dystrotelin)
- ADRA2A (adrenoceptor alpha 2A)
- LCN8 (lipocalin 8)
- PYY (peptide YY)
- OXNAD1 (oxidoreductase NAD binding domain containing 1)
- ARHGAP6 (Rho GTPase activating protein 6)
- WFDC5 (WAP four-disulfide core domain 5)
- SWSAP1 (SWIM-type zinc finger 7 associated protein 1)
- POU4F3 (POU class 4 homeobox 3)
- RILP (Rab interacting lysosomal protein)
- RDH14 (retinol dehydrogenase 14)
- C5AR2 (complement C5a receptor 2)
- COX7A2L (cytochrome c oxidase subunit 7A2 like)
- MRPL57 (mitochondrial ribosomal protein L57)
- ODAD4 (outer dynein arm docking complex subunit 4)
- PLB1 (phospholipase B1)
- CLEC4G (C-type lectin domain family 4 member G)
- VASH2 (vasohibin 2)
- SDHAF3 (succinate dehydrogenase complex assembly factor 3)
- PGM5 (phosphoglucomutase 5)
- NSMCE3 (NSE3 component of SMC5/6 complex)
- CCT7 (chaperonin containing TCP1 subunit 7)

Low expression (165):
LRRC30, KLF11, STK17B, OAS2, H3C15, PRND, FOXS1, CIMIP4, TMTC3, ELAPOR2, KBTBD12, RPGRIP1L, CCDC39, SPTB, RPE65, LRRC52, XKR9, DIPK2A, SCN3A, LEP, LPAR5, CIB1, HSD3B1, UBE2U, ZNF627,
GLOD5, TMEM190, MTRFR, RGSL1, DHRS9, MAGEB5, SLC24A4, AMBP, CDKL4, HEBP2, BANF2, TMEM231, ADAM18, DMRTA1, TATDN3, CCDC18, KRT75, FSIP1, PARD3B, PCLAF, BRCC3, LOC101929327, TXLNG, PGAP3, MRGPRG,
EQTN, TOMM40, SPMIP8, ZDHHC19, TMEM255B, TUT4, CA1, OR4C45, ARL14, BLZF1, SEPHS2, ORMDL2, NEUROG2, NMRK2, METTL4, GPR156, CALR3, BOLA1, CENPO, SLC25A31, NCCRP1, LRRC43, ITPR3, RTL4, CCDC57,
SYCP3, OR1D2, OCSTAMP, A1CF, RSBN1L, OR56A4, CYP4F2, SPX, C8orf58, PON3, SLC6A14, CACNG1, ADORA2A, RAD51C, AOC3, SOX5, ACER1, SUN3, C16orf95, C2orf81, RGS18, MORN5, CIDEB, P2RX2, EHD2,
IL5RA, HOXD13, OMP, OR1S1, ATP10B, TECRL, ELF3, BCLAF3, KCNH3, CIMIP5, SH3BGRL, QRICH1, PARP4, TIPARP, MMP27, NFAM1, IGBP1, VIPR2, DUSP13B, MED9, SCGB3A2, COBLL1, HYKK, HOXA6, HSD17B14,
ASB5, NETO2, RNASEH1, SLC46A1, FBXL18, RASEF, AGR3, PRRX1, ALPK2, CFAP65, PCDHGB1, MEOX1, DHX35, RNF20, FANCD2OS, UTS2B, COX4I2, KNTC1, RPP25L, AFF1, UMODL1, POU2F3, PDE1C, FSCN3, NEK6,
REG3A, C2orf76, CFI, VPS13C, PGR, REM1, PDIA2, OGG1, MTBP, HUNK, SDR42E1, GRK4, ZNF800, C1orf162, KRT35
